GO term: negative regulation of branching involved in ureteric bud morphogenesis
Species: Gallus gallus
Database: Gene Ontology annotations
Description: Any process that decreases the rate, frequency or extent of branching involved in ureteric bud morphogenesis, the process in which the branching structure of the ureteric bud is generated and organized. The ureteric bud is an epithelial tube that grows out from the metanephric duct. The bud elongates and branches to give rise to the ureter and kidney collecting tubules.
Identifier: GO:0090191
Parent terms: is a negative regulation of multicellular organismal process; is a regulation of branching involved in ureteric bud morphogenesis; is a negative regulation of morphogenesis of an epithelium
Regulates: negatively regulates branching involved in ureteric bud morphogenesis
Aspect: biological process
Evidence codes: IEA electronic annotation

Genes annotated directly (1):
- BMP4 (bone morphogenetic protein 4): involved in, IEA
